# neuroendocrine tumor

Organism: Drosophila melanogaster
Source: Alliance of Genome Resources disease annotations
Evidence codes: IEA electronic annotation

An endocrine gland cancer that has material basis in neuroendocrine cells.

Associated genes (2):
- Daxx (Daxx-like protein): marker via orthology, IEA based on DAXX (Hsa)
- Calr (Calreticulin): implicated via orthology, IEA based on CALR (Hsa)

Further genes annotated to more specific terms (62):
agt, AstC-R1, Axn, babo, btl, Cdk4, CG7560, CG7882, CycD, Cyp12a4, Cyp12a5, Cyp12b2, Cyp12c1, Cyp12d1-d, Cyp12d1-p, Cyp12e1, Cyp301a1, Cyp49a1, dap, Dys, E2f1, eEF2, Eno, Fak, fkh,
glob1, Hsc70-1, htl, igl, InR, kug, LanA, LanB2, Max, Mnn1, mTor, mys, nAChRalpha1, nAChRalpha3, nAChRalpha4, nAChRbeta1, nAChRbeta2, p53, Pi3K21B, polybromo, Pvr, Ranbp21, Ret, rictor, Skp2,
sli, Spn28Dc, Spn77Ba, sut1, sut2, sut3, Sytbeta, tefu, TrpA1, trr, Utx, XNP

Identifier: DOID:169
Synonyms: neuroendocrine neoplasm; neuroendocrine tumors
Parent terms: is a endocrine gland cancer; is a neuroectodermal tumor
Child terms with annotated genes: small intestine carcinoid neuroendocrine tumor (5); islet cell tumor (11); neuroendocrine carcinoma (48); intestinal neuroendocrine benign tumor (1); gastrinoma (7)
